Regulator: Six6 (sine oculis-related homeobox 6)
Species: Mus musculus
Database: RegNetwork

Targets (5):
Dach1, Gtf2a1l, Tle4, Tle5, Vax2
